Organism: Homo sapiens
Source: PTMsigDB
Category: disease-associated sites curated by PhosphoSitePlus

Proteins with sites that go up (9):
- AKT1 (AKT serine/threonine kinase 1): S473 up; T308 up; PMID 16940331
- ALOX5 (arachidonate 5-lipoxygenase): S524 up; PMID 26210919
- BCL2L11 (BCL2 like 11): S87 up; PMID 30923040
- FCER2 (Fc epsilon receptor II): S254 up; T314 up; S265 up; PMID 29763855
- IDH2 (isocitrate dehydrogenase (NADP(+)) 2): K413-ac up
- ITGB3 (integrin subunit beta 3): Y785 up; PMID 34534368
- NFKBIA (NFKB inhibitor alpha): Y305 up; PMID 30887112
- PRKCD (protein kinase C delta): T507 up; PMID 12393602
- USP7 (ubiquitin specific peptidase 7): S18 up; PMID 28418900

Signature: chronic lymphocytic leukemia
